Organism: Homo sapiens
Source: DSigDB
Evidence: kinase inhibitor profiling, Roche panel

Targets (2):
- ACVR1 (activin A receptor type 1): Ki 3.16228 nM
- CDK5 (cyclin dependent kinase 5): Ki 10.0 nM

Compound: Kinome_1669
